microRNA: hsa-miR-4458
Species: Homo sapiens
Database: ENCORI (starBase), predicted sites supported by Argonaute CLIP-seq

Targets (1176):
A1CF, AAK1, AASDHPPT, ABCC10, ABCC2, ABCC5, ABHD14B, ABHD17C, ABHD18, ABL2, ABT1, AC004805.1, AC012184.2, AC012213.5, AC018523.2, AC022400.5, AC068547.1, AC068580.4, AC069544.1, AC104581.2, AC106886.5, ACAP3, ACER2, ACER3, ACIN1,
ACP1, ACP2, ACP3, ACTA1, ACTB, ACVR1B, ACVR1C, ACVR2A, ACVR2B, ADAM15, ADAMTS1, ADAMTS5, ADAMTS9, ADCY9, ADIPOR2, ADRB1, ADRB2, ADRB3, AEN, AFF4, AGO1, AGO3, AGO4, AHCTF1, AIFM1,
AL031708.1, AL160269.1, AL592490.1, ALDH1L2, ALG8, AMMECR1, AMMECR1L, AMOT, ANGPTL2, ANKFY1, ANKRD46, ANKRD49, ANKRD52, ANO6, ANO7, AP1S1, APBB3, APPBP2, ARFGEF1, ARHGAP12, ARHGAP20, ARHGAP28, ARHGAP33, ARHGAP8, ARHGEF7,
ARID1B, ARID3A, ARID3B, ARIH1, ARL4D, ARL5A, ARL5B, ARPP19, ARRDC4, ASAP1, ASF1A, ASH1L, ASIC1, ASPNAT, ATG16L1, ATG9A, ATL2, ATN1, ATOSA, ATOSB, ATP13A3, ATP2A2, ATP2B1, ATP2B2, ATP2B3,
ATP2B4, ATP6V1C1, ATP6V1F, ATP6V1G1, ATPAF1, ATXN1L, ATXN7L3, ATXN7L3B, AUP1, AURKA, AURKB, AXIN2, B4GALT3, B4GALT4, B4GALT6, B4GAT1, BACE2, BACH1, BCAM, BCAP29, BCCIP, BCL7B, BCL9, BEGAIN, BEND4,
BIRC3, BLOC1S6, BLTP1, BLTP2, BMPR1A, BRCA2, BRD3, BRF2, BRPF3, BRWD1, BRWD3, BSDC1, BTBD3, BTF3L4, BTG2, BTN2A1, BUD23, BZW1, BZW2, C11orf86, C18orf21, C19orf47, C19orf53, C1orf21, C20orf96,
C3orf38, C3orf52, C6orf120, C6orf141, C8orf58, CACFD1, CALD1, CALM1, CALU, CANT1, CARNMT1, CASP3, CBARP, CBFA2T3, CBL, CBX2, CBX5, CCDC71L, CCL7, CCND1, CCND2, CCNF, CCNJ, CCNY, CCNYL1,
CCR7, CCSAP, CD164, CD200R1, CD80, CDC23, CDC25A, CDC34, CDC42SE1, CDCA8, CDIN1, CDK6, CDK8, CDKN1A, CDV3, CEBPD, CECR2, CELF1, CEMIP2, CEP120, CEP290, CEP85L, CERCAM, CFL2, CGN,
CHAMP1, CHD4, CHD7, CHD9, CHIC1, CHRND, CHST3, CHUK, CISH, CLCN5, CLDN12, CLOCK, CLP1, CLUH, CMTM6, CNOT12, CNOT2, CNOT4, CNOT6L, CNTRL, COIL, COL15A1, COL1A1, COL1A2, COL24A1,
COL3A1, COL4A1, COL4A2, COL4A6, COL5A2, COPB1, CPA4, CPEB2, CPEB3, CPEB4, CPSF1, CRAMP1, CRK, CRTAP, CRTC3, CRY2, CSNK2A1, CSRNP3, CTDSPL2, CTNND2, CTNS, CTPS1, CTPS2, CUX1, CXCL8,
CYB561D1, CYFIP2, CYP2R1, CYP2U1, CYTH3, DAPK1, DAPP1, DARS2, DCAF15, DCBLD2, DCPH1, DDI2, DDN, DDX19A, DDX19B, DDX3X, DENND11, DERL2, DIAPH2, DICER1, DIMT1, DIP2A, DKK3, DLC1, DLG3,
DLST, DMD, DNAAF9, DNAJA2, DNAJB14, DNAJB9, DNAJC1, DNMT3A, DNTTIP2, DOCK4, DOK3, DOK4, DOP1A, DORIP1, DOT1L, DPH1, DPH3, DSEL, DST, DTX2, DUS4L-BCAP29, DUSP1, DUSP16, DUSP4, DUSP6,
DUSP7, DUSP9, DYRK2, DZIP1, E2F2, E2F5, E2F6, E2F7, ECHDC1, EDA, EDEM3, EDN1, EEA1, EEF2K, EFHD2, EGLN2, EHF, EI24, EIF1AX, EIF4G2, EIF5B, ELF4, ELK4, ELOVL4, EMB,
EMD, ENTPD7, EOGT, EPHA4, ERC1, ERCC6, ERF, ERGIC2, ERO1A, ERP29, ERRFI1, ESPL1, ETFDH, ETNK1, ETV3, EXOC5, FADS3, FAM120C, FAM135A, FAM217B, FAM219A, FAM222B, FAM234B, FAM43A, FAM47E-STBD1,
FANCL, FAS, FASTK, FBXL12, FBXO22, FBXO32, FBXO45, FERRY3, FGD6, FGF5, FIGN, FKTN, FNDC3A, FNDC3B, FNIP1, FNIP2, FOXN3, FOXP1, FOXP2, FOXRED2, FRS2, FZD3, FZD4, G3BP1, GAD1,
GALC, GALNT1, GALNT2, GAN, GAS7, GATM, GDAP2, GDF11, GDF6, GEMIN7, GFOD1, GGA2, GGA3, GIPC1, GJB1, GJC1, GLMN, GLO1, GNG5, GNPTAB, GOLGA4, GOLGA7, GOLGA8A, GOLT1B, GOPC,
GPAT3, GPAT4, GPATCH8, GPN1, GPR137, GPR137B, GPR157, GPR63, GPX7, GPX8, GRAMD1B, GREB1L, GRIN3A, GRK3, GRPEL2, GXYLT1, GYG2, HABP4, HAND1, HAS2, HCFC2, HDLBP, HEATR3, HECTD4, HELLS,
HELZ, HIC1, HIC2, HIF1AN, HIP1, HIPK2, HM13, HMGA1, HMGA2, HNRNPC, HNRNPLL, HOMER1, HOMER2, HOOK1, HOXA1, HOXA9, HOXC11, HOXD1, HS2ST1, HTD2, HUWE1, HYCC1, ICMT, IDH2, IFITM10,
IFT80, IGDCC3, IGDCC4, IGF1R, IGF2BP1, IGF2BP2, IGF2BP3, IKZF2, IL17RE, IL2RG, IL6R, IL6ST, IMPDH1, INO80D, INPP5A, INSR, INTS2, INTS6L, IP6K2, IPO9, IQCB1, IRGQ, IRS2, IRS4, ITGA1,
ITGAV, ITGB3, ITPRID2, JOSD1, KATNAL1, KCMF1, KCNC1, KCNC4, KCNJ11, KCNK6, KCTD10, KCTD15, KCTD19, KCTD21, KDM3A, KHNYN, KIAA2013, KIF21B, KIF2A, KIF3C, KLF9, KLHL23, KLHL24, KLHL36, KMT2D,
KPNA4, KPNA5, KPNA6, KREMEN1, KSR2, LAMP2, LBH, LBR, LCOR, LDB3, LEPROT, LEPROTL1, LETMD1, LGR4, LIG1, LIMD1, LIMD2, LIMK2, LIN28B, LIN52, LINGO1, LIPH, LIPT2, LOXL3, LPGAT1,
LRFN4, LRIG2, LRIG3, LRRC10, LRRC17, LRRC20, LRRC23, LRRC59, LRRC8B, LRRFIP1, LSM11, LSM14B, LSM6, LSR, LTN1, LY6K, LYVE1, LZTS3, MACF1, MANEAL, MAP3K1, MAP3K3, MAP3K9, MAP4K3, MAP4K4,
MAPK6, MAPRE1, MARCHF6, MARCKSL1, MARS2, MATCAP1, MBD2, MBTPS2, MDM4, MEAK7, MED1, MED28, MED6, MED8, MEF2D, MEX3A, MEX3D, MFAP3L, MFNG, MFSD8, MGA, MGAT4A, MGLL, MIB1, MIDEAS,
MIDN, MIEF1, MIER1, MIOS, MKLN1, MKNK2, MLEC, MLLT10, MMS22L, MNT, MON2, MPDZ, MPST, MSI2, MSN, MTCL2, MTDH, MTF2, MTHFD2, MTNAP1, MTR, MTUS1, MUC1, MXD1, MYCL,
MYCN, MYO19, MYOF, MYORG, NAA20, NAA30, NAB1, NABP1, NAP1L1, NAPEPLD, NCAM2, NCOA3, NCOA4, NCOR1, NCOR2, NDST2, NECTIN3, NEDD4, NEDD4L, NEK4, NEK9, NEMP1, NEO1, NFAT5, NFE2L1,
NFIA, NHLRC2, NHLRC3, NID2, NIPA1, NIPSNAP1, NISCH, NKAPD1, NKIRAS2, NLK, NLN, NME4, NME6, NOC3L, NOL4L, NPHP3, NR1D2, NR6A1, NRARP, NRAS, NRTN, NSD1, NSD3, NUMBL, NUP155,
NUP160, NUP98, OLR1, ONECUT2, ONECUT3, OPA3, OSBPL3, OSMR, OTUD3, OTUD4, OVCA2, P4HA2, PABIR2, PABPC3, PACS1, PAFAH1B1, PAG1, PAK2, PALD1, PAPPA, PAQR3, PARD6B, PARM1, PARP9, PARS2,
PATL1, PBX1, PBX3, PCBP4, PCDH20, PCDHGA1, PCDHGA10, PCDHGA11, PCDHGA12, PCDHGA2, PCDHGA3, PCDHGA4, PCDHGA5, PCDHGA6, PCDHGA7, PCDHGA8, PCDHGA9, PCDHGB1, PCDHGB2, PCDHGB3, PCDHGB4, PCDHGB5, PCDHGB6, PCDHGB7, PCDHGC3,
PCDHGC4, PCDHGC5, PCGF3, PCNA, PCTP, PCYOX1, PCYOX1L, PDCD4, PDE12, PDE4DIP, PDGFB, PDHB, PDP2, PDPR, PDSS1, PDZD8, PEG10, PEX11B, PFKFB4, PGM2L1, PGRMC1, PHACTR2, PHACTR4, PHF8, PHLDA3,
PHLDB2, PIAS4, PIEZO2, PIGA, PIGU, PIK3IP1, PITPNM3, PKIA, PKN2, PLA2G15, PLA2G3, PLAGL2, PLCB2, PLD3, PLEKHA3, PLEKHA8, PLEKHG6, PLEKHH1, PLEKHO1, PLPP6, PLSCR3, PLXNC1, PLXND1, PMAIP1, PNKD,
PNN, POGZ, POLQ, POLR2D, POLR3D, POM121, POM121C, PORCN, POU2AF1, POU2F1, PPARGC1B, PPP1R15B, PPP1R16B, PPP2R2A, PPP3CA, PPP4C, PPTC7, PRDM1, PRDM2, PRKAA2, PRKAB2, PRKAR2A, PRKCE, PRLR, PRMT2IP,
PRPF38B, PRR22, PRR5-ARHGAP8, PRRC2C, PRRX1, PRSS22, PRTG, PSD3, PSENEN, PSKH1, PSME4, PTAR1, PTBP2, PTCH1, PTCHD1, PTCHD4, PTGS2, PTPRD, PTPRU, PUDP, PURB, PURG, PUS7L, PXDN, PXMP4,
QARS1, RAB11FIP4, RAB28, RAB3GAP2, RAB40C, RAB8B, RABEP1, RAD18, RAD9A, RAI1, RALB, RALGAPB, RAMAC, RANBP2, RASGRP1, RBFOX2, RBM12B, RBM19, RBM38, RBMS1, RBMS2, RBPMS, RBSN, RDH10, RDX,
REL, REV3L, REXO1, RFFL, RFWD3, RFX4, RFX6, RFX7, RGMA, RGS16, RICTOR, RIMOC1, RIOK3, RMI2, RNF139, RNF144B, RNF170, RNF20, RNF213, RNF217, RNF38, RNF44, RNF7, RNFT1, RNMT,
RORC, RPL14, RPP14, RPS6KA3, RPS6KB2, RPUSD3, RRM2, RRP1B, RTCA, RUFY2, RUFY3, RUNX1T1, SACK1G, SALL4, SAMD12, SAMTOR, SASS6, SBNO1, SCD, SCN2B, SCN8A, SEC14L1, SEC14L5, SEC24B, SEC31A,
SECISBP2L, SELENOT, SEMA4C, SENP2, SENP5, SERF2, SERPINB9, SESN3, SETD5, SFMBT1, SFSWAP, SFT2D3, SFXN2, SH3BGRL2, SH3TC1, SHC1, SHTN1, SIGMAR1, SIRAL2, SKIDA1, SKIL, SLAMF6, SLC10A7, SLC12A9, SLC16A14,
SLC16A9, SLC1A4, SLC20A1, SLC22A23, SLC25A24, SLC25A32, SLC25A40, SLC2A12, SLC30A1, SLC30A4, SLC30A6, SLC30A7, SLC31A2, SLC35D2, SLC38A9, SLC41A1, SLC41A2, SLC45A4, SLC4A7, SLC5A6, SLC60A1, SLC60A2, SLC66A1, SLC6A1, SLC75A1,
SLCO1A2, SLCO5A1, SLF2, SLK, SLMAP, SLX1A, SLX1B, SMAP2, SMARCAD1, SMARCC1, SMC1A, SMCR8, SMG5, SMIM13, SMIM3, SMIM8, SMUG1, SNAP23, SNX1, SNX16, SNX25, SNX27, SNX30, SOBP, SOCS1,
SOCS4, SOCS6, SOCS7, SORT1, SOWAHA, SOX13, SPATA13, SPATA2, SPCS3, SPINDOC, SPRED2, SPRING1, SPRYD4, SPRYD7, SRCAP, SRD5A1, SRD5A3, SREBF2, SREK1, SREK1IP1, SRL, SSH1, ST3GAL1, STARD13, STARD3NL,
STARD4, STAT3, STBD1, STEAP2, STEAP3, STIMATE, STK4, STK40, STRBP, STX3, STX6, STYX, SUB1, SUCLG2, SULF2, SURF4, SYK, SYNCRIP, SYNGAP1, SYNJ2BP, SYNPO2L, SYT1, SYT7, SYVN1, TAF5,
TAF9B, TAL1, TAOK1, TAOK2, TARBP2, TBC1D13, TBC1D20, TBKBP1, TBX5, TCF25, TECPR2, TENT2, TET2, TET3, TEX261, TFAP2A, TGFBR1, TGFBR3, THBS1, THEM4, THEM6, THRA, TIA1, TIMM17B, TIRAP,
TLNRD1, TM7SF2, TMC7, TMED5, TMEM121B, TMEM135, TMEM138, TMEM143, TMEM167A, TMEM256-PLSCR3, TMEM41A, TMEM65, TMOD2, TMPO, TMPPE, TMPRSS2, TMTC3, TNFAIP3, TNFRSF1B, TNFSF10, TNFSF9, TNR, TNRC6A, TNRC6B, TOB2,
TOMM20, TOR1AIP2, TP53, TP53INP1, TPP1, TRABD, TRAPPC1, TRAPPC10, TRIB1, TRIB2, TRIM33, TRIM41, TRIM71, TRPM4, TSC1, TSC22D2, TTL, TTLL4, TULP4, TUSC2, TXLNA, TXLNG, UBE2B, UBE2G2, UBE2Z,
UBFD1, UBN2, UBOX5, UBP1, UBR3, UBR4, UBXN2B, UFL1, UFM1, UGCG, UGGT1, ULK2, USP10, USP12, USP21, USP24, USP38, USP44, USP47, USP9X, UTRN, VASH2, VAV3, VCF1, VEZT,
VGLL3, VPS25, VPS33A, WASL, WDR37, WDR41, WDR48, WDR73, WIPI1, WIPI2, WNT9A, XK, XKR7, XKR8, XPNPEP1, XPOT, XPR1, XRN1, XYLT2, YAF2, YIPF3, YLPM1, YOD1, YTHDF3, YWHAE,
YY1, ZBED6, ZBTB10, ZBTB16, ZBTB26, ZBTB37, ZBTB39, ZBTB4, ZBTB5, ZC3H11A, ZC3H6, ZCCHC10, ZCCHC3, ZCCHC9, ZDHHC9, ZFHX2, ZFHX3, ZFP36, ZFYVE16, ZFYVE26, ZNF10, ZNF197, ZNF200, ZNF202, ZNF24,
ZNF275, ZNF280B, ZNF318, ZNF341, ZNF343, ZNF354B, ZNF362, ZNF45, ZNF451, ZNF512B, ZNF516, ZNF543, ZNF566, ZNF587, ZNF618, ZNF620, ZNF641, ZNF644, ZNF652, ZNF689, ZNF697, ZNF70, ZNF710, ZNF740, ZNF792,
ZSWIM4
